Gene list: Encephalopathy
Species: Homo sapiens
Database: Harmonizome dataset ClinVar Gene-Phenotype Associations 2025
Link: https://www.ncbi.nlm.nih.gov/medgen/C0085584
Set type: phenotype
Association: gene-phenotype associations by crowd-sourced curation
Measurement: genetic association by literature curation

Genes (19):
- IRF3 (interferon regulatory factor 3)
- CPT2 (carnitine palmitoyltransferase 2)
- TBK1 (TANK binding kinase 1)
- UNC80 (unc-80 subunit of NALCN channel complex)
- LIPT2 (lipoyl(octanoyl) transferase 2)
- ATP6V1A (ATPase H+ transporting V1 subunit A)
- MECP2 (methyl-CpG binding protein 2)
- ANKRD11 (ankyrin repeat domain 11)
- CSTB (cystatin B)
- NUP214 (nucleoporin 214)
- DNM1L (dynamin 1L)
- ALG1 (ALG1 chitobiosyldiphosphodolichol beta-mannosyltransferase)
- TAB2 (TGF-beta activated kinase 1 (MAP3K7) binding protein 2)
- TRAPPC2L (trafficking protein particle complex subunit 2L)
- NAXE (NAD(P)HX epimerase)
- YARS2 (tyrosyl-tRNA synthetase 2)
- HMBS (hydroxymethylbilane synthase)
- TBCE (tubulin folding cofactor E)
- RBM15 (RNA binding motif protein 15)
